Organism: Homo sapiens
Source: PanelApp Australia gene panels (green: diagnostic grade; amber: borderline; red: low evidence)

Genes on the panel (24):
- APC (APC regulator of Wnt signaling pathway): green, (monoallelic; APC-related attenuated familial adenomatous polyposis, MONDO:0016613; Classic familial adenomatous polyposis, MONDO:0021055)
- AXIN2 (axin 2): green, (monoallelic; AXIN2-related attenuated familial adenomatous polyposis, MONDO:0018426; Oligodontia-cancer predisposition syndrome, MONDO:0012075)
- BMPR1A (bone morphogenetic protein receptor type 1A): green, (monoallelic; Polyposis syndrome, hereditary mixed, 2, MONDO:0012405; Polyposis, juvenile intestinal, MIM#174900)
- EPCAM (epithelial cell adhesion molecule): green, (monoallelic; Lynch syndrome 8, MONDO:0013196; Lynch syndrome 8, MIM#613244)
- EXO1 (exonuclease 1): red, (monoallelic; Lynch syndrome, MONDO:0005835)
- GREM1 (gremlin 1, DAN family BMP antagonist): green, (monoallelic; Colorectal cancer, MONDO:0005575; Polyposis, MONDO:0000147)
- HIC1 (HIC ZBTB transcriptional repressor 1): amber, (monoallelic; Sessile serrated polyposis cancer syndrome, MONDO:0014919) PMID:40444741 PMID:33672345
- MBD4 (methyl-CpG binding domain 4, DNA glycosylase): green, (biallelic; Tumor predisposition syndrome 2, MIM#619975)
- MLH1 (mutL homolog 1): green, (both monoallelic and biallelic (but biallelic mutations cause a more severe disease form); Colorectal cancer, MONDO:0005575; Polyposis, MONDO:0000147)
- MSH2 (mutS homolog 2): green, (both monoallelic and biallelic (but biallelic mutations cause a more severe disease form); Colorectal cancer, MONDO:0005575; Polyposis, MONDO:0000147)
- MSH3 (mutS homolog 3): green, (biallelic; Colorectal cancer, MONDO:0005575; Polyposis, MONDO:0000147)
- MSH6 (mutS homolog 6): green, (both monoallelic and biallelic (but biallelic mutations cause a more severe disease form); Colorectal cancer, MONDO:0005575; Polyposis, MONDO:0000147)
- MUTYH (mutY DNA glycosylase): green, (biallelic; Colorectal cancer, MONDO:0005575; Polyposis, MONDO:0000147)
- NTHL1 (nth like DNA glycosylase 1): green, (biallelic; Colorectal cancer, MONDO:0005575; Polyposis, MONDO:0000147)
- PMS1 (PMS1 homolog 1, mismatch repair system component): red, (monoallelic; Lynch syndrome, MONDO:0005835)
- PMS2 (PMS1 homolog 2, mismatch repair system component): green, (both monoallelic and biallelic (but biallelic mutations cause a more severe disease form); Colorectal cancer, MONDO:0005575; Polyposis, MONDO:0000147)
- POLD1 (DNA polymerase delta 1, catalytic subunit): green, (monoallelic; POLD1-related polyposis and colorectal cancer syndrome, MONDO:0100351; POLD1-associated polyposis, MIM#612591)
- POLE (DNA polymerase epsilon, catalytic subunit): green, (monoallelic; POLE-related polyposis and colorectal cancer syndrome, MONDO:0100287; POLE-associated polyposis, MIM#615083)
- PTEN (phosphatase and tensin homolog): green, (monoallelic; PTEN hamartoma tumor syndrome, MONDO:0017623; PTEN hamartoma tumour syndromes, MIM#158350)
- RNF43 (ring finger protein 43): green, (monoallelic; Colorectal cancer, MONDO:0005575; Polyposis, MONDO:0000147)
- SEMA4A (semaphorin 4A): red, (monoallelic; Lynch syndrome, MONDO:0005835)
- SMAD4 (SMAD family member 4): green, (monoallelic; Juvenile polyposis/hereditary hemorrhagic telangiectasia syndrome, MONDO:0008278; Polyposis, juvenile intestinal, MIM#174900)
- STK11 (serine/threonine kinase 11): green, (monoallelic; Peutz-Jeghers syndrome, MONDO:0008280; Peutz-Jeghers syndrome, MIM#175200)
- TP53 (tumor protein p53): green, (monoallelic; Colorectal cancer, MONDO:0005575; Polyposis, MONDO:0000147)

Panel: Colorectal Cancer and Polyposis
This panel contains genes associated with colorectal cancer and polyposis. Further information on the testing criteria for colorectal cancer and polyposis can be found at eviQ: https://www.eviq.org.au/cancer-genetics/adult/genetic-testing-using-cancer-gene-panels/4116-gastrointestinal-polyposis-and-colorectal-can Only ‘Green’ genes should be tested and analysed for clinical testing, as they have sufficient peer-reviewed published evidence of association with colorectal cancer and polyposis and are clinically actionable for diagnostic and/or predictive genetic testing. Ensure testing includes copy number variant (CNV) analysis, as CNVs contribute to a clinically significant proportion of pathogenic variants associated with familial risk of cancer. This panel has been compared against the Genomics England PanelApp and aligned with any assessments by ClinGen. This panel has been developed under the guidance of experts in cancer genetics (Dr Helen Mar Fan and Dr Nicola Poplawski).
Parent terms: is a Cancer Predisposition
